autosomal recessive limb-girdle muscular dystrophy type 2N
Homo sapiens, Alliance of Genome Resources disease annotations

An autosomal recessive limb-girdle muscular dystrophy that has material basis in homozygous or compound heterozygous mutation in the POMT2 gene on chromosome 14q24.3.

Identifier: DOID:0110298
Synonyms: LGMD2N; LGMDR14; limb-girdle muscular dystrophy, autosomal recessive 14; limb-girdle muscular dystrophy-dystroglycanopathy, POMT2-related; limb-girdle muscular dystrophy-dystroglycanopathy, type C2; limb-girdle muscular dystrophy, type 2N
Parent terms: is a autosomal recessive limb-girdle muscular dystrophy
Evidence codes: IAGP association of genotype and phenotype

Associated genes (1):
- POMT2 (protein O-mannosyltransferase 2): implicated, IAGP
